Organism: Mus musculus
Source: miEAA, GO Annotations indirect mature

microRNAs (52):
mmu-miR-20a-5p mmu-miR-29b-3p mmu-miR-146a-5p mmu-miR-17-5p mmu-miR-466a-3p mmu-miR-106a-5p mmu-miR-194-5p mmu-miR-27b-3p mmu-miR-741-3p mmu-miR-34a-5p mmu-miR-20b-5p mmu-miR-31-5p mmu-miR-329-3p mmu-miR-1943-5p mmu-miR-34b-5p mmu-miR-543-3p mmu-miR-297b-3p mmu-miR-539-3p mmu-miR-466d-3p mmu-miR-17-3p mmu-miR-212-3p mmu-miR-3473a mmu-miR-882 mmu-miR-216b-5p mmu-miR-381-3p
mmu-miR-362-3p mmu-miR-290a-5p mmu-miR-185-5p mmu-miR-150-5p mmu-miR-340-5p mmu-miR-466i-3p mmu-miR-149-5p mmu-miR-292a-5p mmu-miR-669f-3p mmu-miR-210-3p mmu-miR-669m-3p mmu-miR-466f-3p mmu-miR-126a-3p mmu-miR-16-5p mmu-miR-3086-3p mmu-miR-466e-3p mmu-miR-15a-5p mmu-miR-467g mmu-miR-216a-5p mmu-miR-142a-3p mmu-miR-93-5p mmu-miR-124-3p mmu-miR-140-5p mmu-miR-362-5p mmu-miR-466n-3p
mmu-miR-499-5p mmu-miR-9-5p

microRNA set: induction of positive chemotaxis (GO:0050930)
